# VEGF signaling pathway

Organism: Danio rerio
Source: FishEnrichr library KEGG 2019
Set type: genes taking part in a curated pathway

Genes (76):
- map2k2b (mitogen-activated protein kinase kinase 2b)
- pla2g4f.2 (phospholipase A2, group IVF, tandem duplicate 2)
- mapk12b (mitogen-activated protein kinase 12b)
- prkcaa (protein kinase C, alpha, a)
- ppp3r1b (protein phosphatase 3 (formerly 2B), regulatory s1ubunit B, alpha isoform, b)
- kdr (kinase insert domain receptor (a type III receptor tyrosine kinase))
- ppp3cb (protein phosphatase 3, catalytic subunit, beta isozyme)
- ppp3ca (protein phosphatase 3, catalytic subunit, alpha isozyme)
- rac1b (Rac family small GTPase 1b)
- pik3ca (phosphatidylinositol-4,5-bisphosphate 3-kinase, catalytic subunit alpha)
- ppp3r1a (protein phosphatase 3, regulatory subunit B, alpha a)
- pla2g4ab (phospholipase A2, group IVAb (cytosolic, calcium-dependent))
- kras (KRas proto-oncogene, GTPase)
- badb (BCL2 associated agonist of cell death b)
- ppp3ccb (protein phosphatase 3, catalytic subunit, gamma isozyme, b)
- ptgs2a (prostaglandin-endoperoxide synthase 2a)
- rac3a (Rac family small GTPase 3a)
- plcg2 (phospholipase C, gamma 2)
- plcg1 (phospholipase C, gamma 1)
- mapk11 (mitogen-activated protein kinase 11)
- ppp3cca (protein phosphatase 3, catalytic subunit, gamma isozyme, a)
- vegfaa (vascular endothelial growth factor Aa)
- prkcbb (protein kinase C, beta b)
- pik3r3b (phosphoinositide-3-kinase, regulatory subunit 3b (gamma))
- rac1a (Rac family small GTPase 1a)
- akt3a (AKT serine/threonine kinase 3a)
- nras (NRAS proto-oncogene, GTPase)
- mapk12a (mitogen-activated protein kinase 12a)
- pla2g4f.1 (phospholipase A2, group IVF, tandem duplicate 1)
- shc2 (SHC (Src homology 2 domain containing) transforming protein 2)
- pla2g4aa (phospholipase A2, group IVAa (cytosolic, calcium-dependent))
- ptk2aa (protein tyrosine kinase 2aa)
- map2k1 (mitogen-activated protein kinase kinase 1)
- raf1b (Raf-1 proto-oncogene, serine/threonine kinase b)
- pik3r2 (phosphoinositide-3-kinase, regulatory subunit 2 (beta))
- ptgs2b (prostaglandin-endoperoxide synthase 2b)
- pik3r1 (phosphoinositide-3-kinase, regulatory subunit 1 (alpha))
- mapk14a (mitogen-activated protein kinase 14a)
- rac2 (Rac family small GTPase 2)
- cdc42l (cell division cycle 42, like)
- akt3b (AKT serine/threonine kinase 3b)
- mapk3 (mitogen-activated protein kinase 3)
- cdc42l2 (cell division cycle 42 like 2)
- akt2l (v-akt murine thymoma viral oncogene homolog 2, like)
- pik3cd (phosphatidylinositol-4,5-bisphosphate 3-kinase, catalytic subunit delta)
- prkcg (protein kinase C, gamma)
- casp9 (caspase 9, apoptosis-related cysteine peptidase)
- src (SRC proto-oncogene, non-receptor tyrosine kinase)
- mapk14b (mitogen-activated protein kinase 14b)
- si:ch73-55i23.1 (si:ch73-55i23.1)
- pxna (paxillin a)
- rac1l (Rac family small GTPase 1, like)
- mapk13 (mitogen-activated protein kinase 13)
- hrasa (HRas proto-oncogene, GTPase a)
- sphk2 (sphingosine kinase 2)
- mapk1 (mitogen-activated protein kinase 1)
- raf1a (Raf-1 proto-oncogene, serine/threonine kinase a)
- mapkapk2a (MAPK activated protein kinase 2a)
- cdc42 (cell division cycle 42)
- prkcba (protein kinase C, beta a)
- akt1 (AKT serine/threonine kinase 1)
- prkcab (protein kinase C, alpha, b)
- pik3cb (phosphatidylinositol-4,5-bisphosphate 3-kinase, catalytic subunit beta)
- vegfab (vascular endothelial growth factor Ab)
- hrasb (HRas proto-oncogene, GTPase b)
- map2k2a (mitogen-activated protein kinase kinase 2a)
- akt2 (AKT serine/threonine kinase 2)
- zgc:171775 (zgc:171775)
- mapkapk3 (MAPK activated protein kinase 3)
- pxnb (paxillin b)
- zgc:55558 (zgc:55558)
- nfatc2a (nuclear factor of activated T cells 2a)
- hspb1 (heat shock protein family B (small) member 1)
- ptk2ab (protein tyrosine kinase 2ab)
- rac3b (Rac family small GTPase 3b)
- sphk1 (sphingosine kinase 1)
